CABS1 (Homo sapiens): relations recorded in curated interaction databases

CABS1 interacts with ALOX12B (BioGRID) [PMID 33961781]; ARG1 (BioGRID) [PMID 33961781]; GFAP (BioGRID) [PMID 33961781]; NCCRP1 (BioGRID) [PMID 33961781]; PLBD1 (BioGRID) [PMID 33961781]; TRAPPC1 (IntAct/BioGRID) [PMID 26186194, 28514442, 33961781]; TRAPPC10 (IntAct/BioGRID) [PMID 26186194, 28514442, 33961781]; TRAPPC14 (IntAct/BioGRID) [PMID 26186194, 28514442, 33961781]; TRAPPC2 (IntAct/BioGRID) [PMID 26186194, 28514442, 33961781]; TRAPPC2B (IntAct/BioGRID) [PMID 26186194, 28514442, 33961781]; TRAPPC2L (IntAct/BioGRID) [PMID 26186194, 28514442, 33961781]; TRAPPC3 (BioGRID) [PMID 26186194]; TRAPPC4 (IntAct/BioGRID) [PMID 26186194, 28514442, 33961781]; TRAPPC5 (IntAct/BioGRID) [PMID 26186194, 28514442, 33961781]; TRAPPC9 (IntAct/BioGRID) [PMID 26186194, 28514442, 33961781].